# cd34

Organism: Homo sapiens
Source: Harmonizome dataset GeneRIF Biological Term Annotations
Set type: biological term
Association: gene-biological term associations from literature-supported statements describing functions of genes
Measurement: association by literature curation

CD34 molecule. The protein encoded by this gene may play a role in the attachment of stem cells to the bone marrow extracellular matrix or to stromal cells. This single-pass membrane protein is highly glycosylated and phosphorylated by protein kinase C. Two transcript variants encoding different isoforms have been found for this gene. [provided by RefSeq, Aug 2011] (NCBI Entrez Gene Database, 947)

Genes (219):
ABCB1, ABCG2, ABL1, ACE2, ACKR3, ACTA2, AHR, AKT1, ANGPTL5, ANPEP, APOBEC3G, AR, AURKA, BCL2, BCR, BIRC5, BMI1, BMP4, BRAF, CALB2, CALCA, CALCRL, CASP8, CAV1, CCL19,
CCL21, CCL3, CCL4, CCL5, CCN1, CCR3, CCR5, CD164, CD209, CD33, CD34, CD36, CD38, CD52, CD9, CD99, CDH5, CDKN1A, CDKN1B, CDKN1C, CEBPA, CGRRF1, COL18A1, CRCP, CRKL,
CRY2, CSF2, CSF3, CSF3R, CTNNB1, CXCL12, CXCR4, CXXC5, CYBA, DES, DIDO1, DLK1, DLL1, DLL4, DPP4, EGFR, ENG, EP300, EPO, EPOR, ERG, F11R, FANCL, FAS, FGFR3,
FKBP5, FLI1, FLT3, FLT3LG, FLT4, FOXO3, FUT4, GATA1, GATA2, GATA3, GFI1, GP1BA, GPLD1, GRB2, HAVCR2, HDAC3, HES1, HGF, HIF1A, HNRNPK, HOXA9, HOXB4, IFNA1, IHH, IL11,
IL15, IL1B, IL20, IL3, IL3RA, IL6, IL7, IRF8, ITGA4, ITGA5, ITGAL, ITGAM, ITGB1, ITGB2, JAG1, JAK2, KAT6A, KCNN3, KDR, KIT, KLF1, KMT2A, LMO2, LYN, MAPK1,
MAPK3, MFHAS1, MIR105-1, MIR105-2, MIR126, MIR210, MIR299, MIRLET7A1, MKI67, MLLT3, MME, MMP9, MPL, MRTFA, MSR1, MTOR, MUC1, MYB, NAB2, NES, NEWENTRY, NFKB1, NFKB2, NGFR, NOD2,
NOTCH1, NPM1, NPPB, NUCLEOLIN, PADI4, PCNA, PECAM1, PER1, PER2, POGLUT1, POU5F1, PRDM16, PRNP, PROM1, PSEN1, PTEN, PTGS2, PTK2B, PTPN11, PTPRC, RAMP1, RB1, RBAK, RPS19, RUNX1,
RUNX1T1, S1PR1, SELL, SEMA7A, SERPINE1, SH2B3, SIRT1, SLIT3, SP7, SPP1, STAT3, STAT5A, STAT5B, STAT6, SUOX, SUPT20H, TAC1, TAL1, TBC1D9, TERT, TFE3, TGFB1, THPO, TLE1, TLE5,
TLR2, TLR3, TLR4, TNF, TP53, TP63, TRIM33, TRIM5, TSLP, TSPAN1, TWIST1, VCAM1, VEGFA, VEGFC, VIM, VWF, WAS, WT1, ZBTB16
